# ANAPC5

Organism: Homo sapiens
Source: Harmonizome dataset Pathway Commons Protein-Protein Interactions
Set type: interacting protein
Association: protein-protein associations from low-throughput or high-throughput protein-protein interaction data
Measurement: association by data aggregation

anaphase promoting complex subunit 5. This gene encodes a tetratricopeptide repeat-containing component of the anaphase promoting complex/cyclosome (APC/C), a large E3 ubiquitin ligase that controls cell cycle progression by targeting a number of cell cycle regulators such as B-type cyclins for 26S proteasome-mediated degradation through ubiquitination. The encoded protein is required for the proper ubiquitination function of APC/C and for the interaction of APC/C with transcription coactivators. It also interacts with polyA binding protein and represses internal ribosome entry site-mediated translation. Multiple transcript variants encoding different isoforms have been found for this gene. These differences cause translation initiation at a downstream AUG and result in a shorter protein (isoform b), compared to isoform a. [provided by RefSeq, Nov 2008] (NCBI Entrez Gene Database, 51433)

Genes (648):
AAK1, ABL2, ACACA, ACAD11, ACIN1, ACOX3, ACTB, ACTN1, ACTN3, ACTN4, ACTR3, ACVR1, ACVR1B, ACVR2B, ADAM28, ADCK1, ADK, AFDN, AFF4, AHCTF1, AHSG, AKAP9, ALDH18A1, ALDOA, ALMS1,
ALPK3, AMER1, AMOTL1, AMOTL2, ANAPC1, ANAPC10, ANAPC11, ANAPC13, ANAPC15, ANAPC16, ANAPC2, ANAPC4, ANAPC7, ANKFY1, ANP32A, ANXA2, AP2A1, AP2B1, AP2M1, APC, APC2, ARAF, ARPC2, ASAH1, ASB2,
ATAD3B, ATF2, ATG2A, ATP5F1A, ATP5F1B, ATP5F1C, AURKA, AURKB, AZI2, BACH1, BAG2, BAG5, BCLAF1, BICD1, BMP2K, BMPR1A, BRAF, BRCC3, BRD3, BRD8, BTK, BUB1, BUB1B, BUB3, C1orf52,
C2CD5, CAD, CAMK2B, CAMK2D, CAMK2G, CAMKK2, CCAR1, CCDC106, CCDC77, CCDC88C, CCNB1, CCNC, CCNH, CDC16, CDC20, CDC23, CDC26, CDC27, CDC5L, CDH1, CDK1, CDK12, CDK19, CDK2, CDK5,
CDK7, CDK8, CDK9, CDKN1A, CDKN1B, CDT1, CEP192, CEP295, CEP72, CEP85, CEP89, CGN, CHD9, CHM, CLASP2, CLCF1, CLK1, CMSS1, CNN1, CNTROB, COPB2, COPG2, COQ8A, CPSF6, CPT1A,
CPVL, CREBBP, CSK, CSNK1A1, CSNK1D, CSNK1E, CSNK1G3, CSNK2A1, CSNK2A2, CSNK2B, CTNNB1, CTTN, CUL4A, CUL7, CWC15, CWC27, DCAF7, DCK, DCTPP1, DDB1, DDR1, DDX20, DDX21, DDX31, DDX39A,
DDX39B, DDX3X, DDX41, DDX50, DDX52, DLGAP4, DNAJA1, DNALI1, DNM2, DNTTIP1, DOK1, DOK2, DSN1, DYRK1A, E2F1, EDC4, EEF1A1, EEF1A2, EIF2AK1, EIF2AK4, EIF3J, EIF4A1, ELL2, ENTR1, EP300,
EPB41L5, EPHB1, EPHB2, EPHB4, ERC1, ESR1, ESR2, FAM120A, FAM199X, FBL, FBXL16, FBXO5, FER, FGFR1, FIP1L1, FLG, FLNB, FLNC, FMR1, FRYL, FTSJ3, FYN, FZR1, G3BP1, GAK,
GAPVD1, GCN1, GFAP, GFPT1, GIGYF1, GNB3, GNL2, GNL3, GOLGA3, GOLGA4, GRAMD1A, GSK3A, GSK3B, GSN, GSPT1, GTF3C1, GTF3C4, GTF3C5, GTPBP4, H1-2, HCFC1, HCFC2, HCK, HDAC6, HEATR4,
HECW2, HIPK1, HNRNPM, HOMER1, HOMER3, HP1BP3, HR, HRNR, HSP90AB1, HSPA1L, HSPA6, HSPA8, HSPA9, HSPD1, HTATSF1, INPPL1, INSR, IPO4, JAK1, JAK2, KATNAL2, KHDRBS1, KIF20A, KIT, KNL1,
KNSTRN, KPNA2, KRI1, LAD1, LARP1, LAS1L, LATS2, LETM1, LIMK1, LIMK2, LMNA, LNX2, LONP1, LRRC1, LRRC59, LSM14A, LUC7L3, LYAR, LYN, LZTS2, MAD1L1, MAD2L1, MAP2K2, MAP3K11, MAP3K2,
MAP3K3, MAP3K4, MAP4K2, MAP4K5, MAPK1, MAPK14, MAPK3, MAPK6, MAPK9, MARK2, MARK3, MARK4, MDC1, MED1, MED10, MED11, MED12, MED13, MED13L, MED14, MED15, MED16, MED17, MED18, MED19,
MED20, MED21, MED22, MED23, MED24, MED25, MED26, MED27, MED28, MED29, MED30, MED31, MED4, MED6, MED7, MED8, MED9, MELK, MIA3, MIDEAS, MIS12, MLLT1, MNAT1, MOB1A, MPDZ,
MPHOSPH9, MRPL44, MRPL45, MRPS15, MRPS2, MRPS21, MRPS22, MRPS27, MRPS31, MRPS5, MRPS9, MTA2, MYBBP1A, MYL6, MYLK2, MYO1C, MYO3B, NAT10, NBPF8, NCBP1, NCK2, NCOA3, NDC80, NEK11, NEK2,
NEK9, NINL, NLK, NOC4L, NOL8, NOLC1, NONO, NOP56, NOP58, NOTCH1, NOTCH2, NPM1, NQO2, NRIP1, NSL1, NTRK1, NUDC, NUDT5, NUF2, NUMA1, NUP160, NUP205, OFD1, PABPC1, PABPC1L,
PABPC3, PABPC5, PAGR1, PAK4, PALS1, PARD3, PATJ, PAXIP1, PBRM1, PCM1, PDE4A, PDHA1, PDPK1, PELP1, PES1, PHF8, PHLDB2, PIK3R4, PIP4K2C, PKMYT1, PKN1, PKN3, PKP3, PKP4, PLK1,
PLK4, PLOD1, PMF1, PNMA2, PNN, POLR2A, POLR2B, POLR2C, POLR2D, POLR2E, POLR2F, POLR2G, POLR2H, POLR2I, POLR2J, POLR2L, PPFIA1, PPFIBP1, PPIG, PPP2R1A, PPP2R2A, PRDX3, PRDX4, PREPL, PRKAA1,
PRKAB1, PRKAB2, PRKCA, PRKCB, PRKCD, PRKCQ, PRKD2, PRKDC, PRKRA, PROSER2, PRP4K, PRPF31, PRPH, PRRC2C, PSMA1, PSMA2, PSMA3, PSMA4, PSMA5, PSMA6, PSMA7, PSMA8, PSMB1, PSMB10, PSMB2,
PSMB3, PSMB4, PSMB5, PSMB6, PSMB7, PSMB8, PSMB9, PSMC1, PSMC2, PSMC3, PSMC4, PSMC5, PSMC6, PSMD1, PSMD10, PSMD11, PSMD12, PSMD13, PSMD14, PSMD2, PSMD3, PSMD4, PSMD5, PSMD6, PSMD7,
PSMD8, PSMD9, PSME1, PSME2, PSME3, PSME4, PSMF1, PTBP1, PTCD3, PTEN, PTK2, PTK2B, PTPN13, PTPN18, PTTG1, RACK1, RALY, RANGAP1, RASAL2, RBM10, RBM14, RBM25, RBM39, RBM43, RBM47,
RBMXL2, RCN1, RCN2, RIPK2, RMDN3, RNPS1, RPAP2, RPF2, RPL13AP3, RPL17, RPL18A, RPL23, RPL23A, RPL29, RPL32, RPL36, RPL36AL, RPL3L, RPL7, RPL7A, RPLP0, RPS11, RPS13, RPS16, RPS18,
RPS24, RPS25, RPS26, RPS27L, RPS3, RPS4X, RPS4Y1, RPS6, RPS6KA1, RPS6KA2, RPS6KA3, RPS7, RPS9, RRBP1, RRP12, RSL1D1, RTCB, RUVBL1, SACK1A, SCN1A, SEC16A, SERBP1, SF3A1, SF3B3, SH3KBP1,
SHC1, SIK2, SIK3, SIN3A, SIPA1L1, SIPA1L2, SIPA1L3, SKP1, SKP2, SLC7A6, SLK, SMARCA5, SMARCAD1, SMARCC2, SMC1A, SMC4, SMN2, SMTN, SMURF1, SMURF2, SND1, SNRPD1, SOX2, SPC24, SPC25,
SPEG, SPRR1B, SRC, SRRM2, SRSF2, SRSF3, SRSF5, SSB, SSR1, STK16, STXBP4, SYK, SYNGAP1, TAF15, TANC2, TANK, TAOK1, TAOK3, TARDBP, TBK1, TBKBP1, TCHP, TCOF1, TEC, TESK2,
TEX10, TGFBR1, THOC6, TMEM94, TMPO, TMX1, TNFRSF14, TNIK, TNK1, TNK2, TNRC6B, TOGARAM1, TOR1AIP1, TP53BP1, TRIM24, TRIM27, TRIM33, TRIM37, TTN, TUBA1B, TUBA3C, TUBB2A, TUBB6, TUBG1, TYK2,
U2SURP, UBC, UBE2C, UBE2D1, UBR5, UBTF, ULK3, USP37, USP54, USP9X, UTRN, VIM, WDR18, WDR62, WEE1, XPNPEP3, YES1, YWHAH, ZBTB16, ZBTB9, ZCCHC10, ZNF281, ZWINT

Link: http://www.ncbi.nlm.nih.gov/gene/51433
